Disease: Staphylococcus aureus infection
Species: Homo sapiens
Database: DisGeNET, curated associations
UMLS: C1318973
Class: Disease or Syndrome

Associated genes (5):
- TLR2 (toll like receptor 2): score 0.32; CTD; 1 papers
- CD36 (CD36 molecule (CD36 blood group)): score 0.30; CTD; 1 papers
- CSF3 (colony stimulating factor 3): score 0.30; CTD; 1 papers
- ACE (angiotensin I converting enzyme): score 0.30; CTD; 1 papers
- CXCL8 (C-X-C motif chemokine ligand 8): score 0.30; CTD; 1 papers
